# P5.pp

Organism: Caenorhabditis elegans
Source: WormBase anatomy annotations

post-embryonic cell of pedigree P5.pp

Genes expressed here (36):
- sur-2 (Mediator of RNA polymerase II transcription subunit 23): WBPaper00002286
- mir-84 (ncRNA): WBPaper00025025
- mir-61 (ncRNA): WBPaper00026909; WBPaper00032927
- ect-2 (Protein ECT2): WBPaper00026774
- vang-1 (Vang-like protein): WBPaper00032129
- ddb-1 (DNA damage-binding protein 1): WBPaper00028868
- let-765 (Protein strawberry notch homolog): WBPaper00036029
- cwn-2 (Protein Wnt-2): WBPaper00028436
- nlp-26 (Neuropeptide-Like Protein): WBPaper00059670
- egl-18 (Putative transcription factor egl-18): WBPaper00005609; WBPaper00006429
- mom-2 (Protein mom-2): WBPaper00028436
- vav-1 (Protein vav;Protein vav-1): WBPaper00026909
- lin-12 (lin-12/Notch intracellular domain): WBPaper00003203; WBPaper00002277
- dre-1 (F-box domain-containing protein;F-box protein dre-1): WBPaper00029151
- alx-1 (Apoptosis-linked gene 2-interacting protein X 1): WBPaper00026869
- daf-12 (Nuclear hormone receptor HR3;Nuclear hormone receptor family member daf-12): WBPaper00004181
- cdf-1 (Cation diffusion facilitator family protein 1;Zinc transporter 1): WBPaper00005255
- lin-11 (Protein lin-11): WBPaper00005954
- eps-8 (SAM domain-containing protein;SH3 domain-containing protein): WBPaper00027626
- dab-1 (PID domain-containing protein): WBPaper00006219
- cki-2 (Cyclin-dependent kinase inhibitor domain-containing protein): WBPaper00034720
- ceh-20 (Homeobox protein ceh-20): WBPaper00028766
- smp-1 (Sema domain-containing protein;Semaphorin-1A): WBPaper00025240
- plx-1 (Sema domain-containing protein): WBPaper00005257; WBPaper00025240
- eor-2 (EOR-2): WBPaper00005344
- sel-2 (Putative neurobeachin homolog): WBPaper00028987 | uncertain, WBPaper00005281
- gon-4 (GON-4-like protein): uncertain, WBPaper00004450
- pig-1 (Maternal embryonic leucine zipper kinase): uncertain, WBPaper00027680
- lin-25 (Protein lin-25): WBPaper00003330
- eor-1 (C2H2-type domain-containing protein;Zinc finger protein): WBPaper00005344
- sel-8 (Protein lag-3): uncertain, WBPaper00004207
- lin-36 (Protein lin-36): WBPaper00003632
- egl-17 (uncharacterized protein): WBPaper00003045
- lst-5 (C2H2-type domain-containing protein): WBPaper00050572
- pry-1 (Axin-like protein pry-1): uncertain, WBPaper00005278
- dep-1 (Receptor-type tyrosine-protein phosphatase dep-1): WBPaper00025197

Identifier: WBbt:0007255
Parent terms: is a post-embryonic cell
